r9 part of paragigantocellular nucleus
Mus musculus, Enrichr library Allen Brain Atlas

Set type: genes expressed above or below the brain average in a brain structure
Resource: http://www.brain-map.org/

Up-regulated or higher (301):
Slamf9, Efhd1, Slc17a2, Atp1b4, Tgm5, Fshr, Dctd, Crispld2, Nanog, Tgif2lx1, Nlrc4, Cd5, Tbx6, Shh, Rem1, Traf4, Spesp1, Cnih3, Mlxipl, Dcstamp, Axin1, Fhit, Tmem163, Catsperb, Nod2,
Gpn3, Agpat2, Trip13, Sema5b, Setbp1, Ano9, Os9, Mcm3, Rnf20, Tada2a, Tshb, KIAA0391, Pdcl, Ptk7, Rbm4b, Ikzf1, Polr3e, Ccdc15, Abca4, Ryr3, Spmap2l, Gpsm3, Tex28, Tnni3, Gramd2b,
Fam178b, Ccdc146, Crebzf, Dlx5, Maml3, Dpt, Dpysl4, Adcy7, Adi1, Clec1a, Pkd1l1, Bsnd, Mast4, Pde1c, Sfmbt2, Shisal2b, Dram2, Nipal4, Drc10, Spopl, Zfp503, Tcfl5, PIH1D3, Rpusd4, Entrep1,
Agpat3, Cyth2, Pou4f3, Gfer, Mgarp, Alg9, ZNF408, Nr3c2, Zfp341, Slc6a6, Kcp, Bdkrb2, Adhfe1, Cd109, Abcc6, Gabrg1, Agmo, Eif4enif1, Rims4, Baz2b, Ocm, Cpa5, Col24a1, Hoxa9, Dcst1,
Zc3h6, Iqck, C3ORF30, Casp8ap2, Lmo2, Tmem204, Tmc6, Kcna6, Nufip1, Plcxd2, Hsd3b1, Il20ra, Insig1, Tmc3, Aif1, Cpa6, Pard6g, Kank1, Btbd1, Gsx2, Ets1, Pou4f1, Szt2, Kank3, Aspdh,
ZNF362, Gba1, Trp53i13, Grin3b, Gjd2, Chst3, Prph2, Zfp750, Bnipl, Pmel, Uck1, Obi1, Ift54, Sema4a, Kcng1, Igfbp3, Dkk4, Mall, Them5, Taf1d, Marchf1, Pnma5, Gemin5, Unc5b, B4galt4,
Itln1, Bpifa3, Cenpk, C1d, Znrd2, Naga, Vezf1, Patl2, Strc, Fam180a, Trim28, Palb2, Samd11, Stat5a, Kcnj12, Ptcra, Gfi1b, Decr1, Greb1l, Ovca2, Fam170a, Prss21, Cd274, Crh, Il20rb,
Parvb, Nfe2l2, Gfap, Ccdc34, UTP14C, Gemin4, Sox6, Zdhhc4, Stac, Phldb2, Heatr6, Kremen2, Ccne2, Klhl14, Cavin1, Mr1, Cav1, Mafk, Cldnd2, Nalf1, Troap, Morn3, Cradd, Prr23a1, Trmt6,
Col22a1, Gbe1, P2ry14, Vrtn, Sgk2, Pglyrp1, Gpx7, Zfp524, Aqr, St8sia4, C3ORF52, Slc18a1, Pigw, Vax1, Nup133, Itgae, Cideb, Tmem114, Reg3g, Mpz, Tmem160, Wnt8b, Rtkn2, Sdr16c5, Abtb2,
Slc10a6, H3c8, Adamts10, Aqp5, Ndufaf1, Trpv1, Cass4, Rnf222, Mypn, Pde4b, Evpl, Htr2a, Ano2, Mki67, Or52l1, Atp2c2, Snai3, Igf1, Tesk1, Odf2l, Rpap1, C5ORF45, Usp21, Cop1, Uxt,
Hnf4a, Acsl1, Sycp3, Elmod3, Myh13, Dhrs9, Saxo1, Asf1b, Pts, Mogat1, Krt4, Gja8, Elf4, Hspa12b, Foxl1, Zbtb6, Or6s1, Cndp1, Liph, Arrdc2, Engase, Tram2, Slc26a5, Gprin2, Dsg2,
Adam19, Pla2g4a, Zfp786, Lrrc15, Eps8l3, Lrrc10, Top2a, Trpm1, Ttc34, Afm, Lgsn, Abhd11, Gcnt2, Kmo, Ptpn18, Tmem54, Ears2, Armc7, Derl3, Myh7, Ctsw, LOC101929327, Tent5d, Ptprcap, Aifm2,
Rinl

Down-regulated or lower (300):
Atl3, Cxcr5, Pfdn1, Syn2, Gdap1l1, Ccdc27, Banf1, Calr, Spdef, N4bp2l2, Mon1b, Nmnat1, Rpl7, Prpf19, Tmem116, Rab23, Vps28, Rrs1, Cenpw, Vps53, Rasgrf1, Abhd13, Dnm1l, Slc27a1, Pf4,
Kif1c, Rpl17, Ggt7, Per3, Mccc2, Map2k4, Blk, Nectin4, Tmem222, Akap8, Zfp426, Prpf6, Serpinf2, Kif22, Rad51, Rnf145, Slc39a4, Wbp11, Rab3a, Pole, Siral2, Ilf3, Hpse2, Ifnar1, Mllt1,
Ndfip1, Pdhb, Exoc3, Slc9a7, Ranbp9, C9ORF78, Spint1, Ttpal, Cbfa2t2, Kcnc2, Lin37, Cnot9, Eid1, Dcaf12, Arhgef5, Aldh4a1, Gpx8, Wtip, Itm2a, Med21, Slc46a3, Bri3bp, Zfp239, Fcho1, Med30,
Rbm10, Slc29a3, Fzd5, Tm4sf5, Klhdc9, Ccdc73, Kcnk16, Zbtb26, Pabir1, B4galt5, Sdad1, Xpo6, Git2, Nudt3, Fam161b, Ube4a, Wfs1, Mrpl51, Hr, Mcl1, Pip4k2a, Rnf38, Ccdc125, C7ORF49, Mllt3,
Taf1a, Cul1, Taf8, Ndufa5, Ormdl3, Tmem234, Plxnb3, Npas3, Azi2, C6ORF201, Snu13, Isg20, Tspyl4, Pnp, Ep400, Jmy, Ino80, Ugdh, Lrrc61, Samd14, Ncam2, Ell, Lin28a, Uggt2, Tfap2c,
Pcnx1, Ubl4b, Slc19a3, Svep1, Nap1l5, Creb3l2, Amz2, Rnf122, Maff, Sem1, Mthfr, Aspscr1, Txndc16, Fam133b, Gabbr2, Lsm11, Pfkp, Arcn1, C1qtnf4, Cacng1, Sdc3, Trpm8, Mrpl48, Ywhae, Ctps2,
Tbpl1, Tifab, Rps6kb2, Lamb1, Snrnp48, Alpk3, Ap3b2, Cyp11a1, Dlg1, Dnai4, Tia1, Eif4e, Nop14, Mrto4, KIAA1279, Arid4a, Kdelr1, Bcl9, Ireb2, Grin2c, Mnt, Eif3i, Sarnp, Ppif, Trpm7,
Pdzd8, Epha5, Rgs13, Atp5pd, Tgm1, Rhot2, Dffb, Grm4, Bicdl2, Pola2, Arih2, Neurog1, Serpinb8, Dus3l, Cdc27, Ppp2r3a, Pcbp4, Sympk, Klhdc7a, Tial1, Tmem165, Nphp3, Mbnl2, Ssx2ip, Niban2,
Derl1, Map3k9, Aatf, Mga, Zc3h10, Hexd, Dnaaf11, Lrrtm1, Nr2f2, Tbc1d20, Pus7, Arl2bp, Dchs1, Ap3m1, Mrpl43, Dnaja3, Dctn5, Snap25, Rbm17, Macroh2a2, Frmd8, Lbh, Synj1, A3galt2, Sh3gl2,
Ntan1, Ubl5, Zfp692, Ccdc51, Fbxo21, Ovgp1, Trim17, Dclk2, KIAA1045, Gabrb2, Megf10, Armcx1, Parp6, Hspa5, Ubl3, Acat1, Gfm2, Chd4, Atf7ip, Ppa2, Aggf1, Cdcp2, Gclc, Myd88, Agpat5,
Irf2bp1, Dpp6, Elmod1, Srfbp1, Mrpl58, Mmp10, Rela, Flywch1, Mrpl38, Flot1, Il12rb2, Dtnb, Atp5po, Psap, Pspc1, Wdr64, Snx2, Ubqln1, Pcmtd2, Kcnk4, Klhdc3, Glt6d1, Eif3e, Dlg5, Usp24,
Tcp1, Samsn1, C11ORF52, Dhx8, Cacna2d3, Eif2b1, Plod2, Enpp1, Bcl6, Papss2, Hspa9, Mat2b, Mrps10, Chmp7, Hacl1, Gars1, Senp6, Snapc2, Pik3r2, Adam23, Matr3, Pigs, Nup88, Scn5a, Syngr2
